iModulon: CcpA-2 iModulon
Species: Staphylococcus aureus USA300
Database: iModulonDB, dataset staph_precise165
Regulator: CcpA
Function: Carbon Metabolism
Category: regulatory
Overlap with the known regulon: precision 71%, recall 12%
Method: independent component analysis of an RNA expression compendium
Expression variance explained: 0.79%

Member genes:
- msmK (USA300HOU_RS01090): sugar ABC transporter ATP-binding protein [Carbohydrate transport and metabolism]
- malX (USA300HOU_RS01095): maltose ABC transporter substrate-binding protein [Carbohydrate transport and metabolism]
- malC (USA300HOU_RS01100): maltose ABC transporter permease [Inorganic ion transport and metabolism]
- malD (USA300HOU_RS01105): maltose ABC transporter permease [Inorganic ion transport and metabolism]
- lapC (USA300HOU_RS01110): oxidoreductase [Function unknown]
- USA300HOU_RS01115: NADH-dependent dehydrogenase [Function unknown]
- USA300HOU_RS01120: xylose isomerase [Carbohydrate transport and metabolism]
- rbsk2 (USA300HOU_RS01655): carbohydrate kinase [Carbohydrate transport and metabolism]
- psuG (USA300HOU_RS01660): pseudouridine-5'-phosphate glycosidase [Secondary metabolites biosynthesis, transport, and catabolism]
- ssS (USA300HOU_RS01670): hypothetical protein [Amino acid transport and metabolism]
- USA300HOU_RS01695: histidine transporter [Function unknown]
- gltD (USA300HOU_RS02380): glutamate synthase subunit beta [Amino acid transport and metabolism]
- treP (USA300HOU_RS02390): PTS ascorbate transporter subunit IIA [Carbohydrate transport and metabolism]
- treC (USA300HOU_RS02395): glucohydrolase [Carbohydrate transport and metabolism]
- treR (USA300HOU_RS02400): trehalose operon repressor [Transcription]
- USA300HOU_RS04380: hypothetical protein
- gapB (USA300HOU_RS08940): aldehyde dehydrogenase [Carbohydrate transport and metabolism]
- acsA (USA300HOU_RS09200): acetate--CoA ligase [Lipid transport and metabolism]
- hutU (USA300HOU_RS12615): urocanate hydratase [Amino acid transport and metabolism]
- scrA (USA300HOU_RS12870): PTS sucrose transporter subunit IIBC [Carbohydrate transport and metabolism]
- glcB (USA300HOU_RS13765): PTS glucoside EIICBA component [Carbohydrate transport and metabolism]
